myoglobinuria
Rattus norvegicus, Alliance of Genome Resources disease annotations

A myopathy that is characterized by an increased urinary excretion of myoglobin.

Identifier: DOID:0080108
Synonyms: myoglobinurias
Parent terms: is a myopathy; is a Rhabdomyolysis
Evidence codes: IEA electronic annotation; IEP expression pattern

Associated genes (5):
- Pgam2 (phosphoglycerate mutase 2): implicated via orthology, IEA based on PGAM2 (Hsa)
- Gsr (glutathione-disulfide reductase): marker, IEP PMID:15452363
- Lpin3 (lipin 3): implicated via orthology, IEA based on PAH1 (Sce)
- Lpin2 (lipin 2): implicated via orthology, IEA based on PAH1 (Sce)
- Lpin1 (lipin 1): implicated via orthology, IEA based on LPIN1 (Hsa), PAH1 (Sce)
